# Ehlers-Danlos syndrome dermatosparaxis type

Organism: Rattus norvegicus
Source: Alliance of Genome Resources disease annotations
Evidence codes: IEA electronic annotation

An Ehlers-Danlos syndrome that is characterized by severe skin fragility, sagging, redundant skin and that has material basis in mutation in the gene encoding the procollagen protease ADAMTS2 on chromosome 5q35.

Associated genes (1):
- Adamts2 (ADAM metallopeptidase with thrombospondin type 1 motif, 2): implicated via orthology, IEA based on ADAMTS2 (Hsa)

Identifier: DOID:0080733
Synonyms: ADAMTS2-RELATED CONDITION; dermatosparaxis; EDS7C; EDS VIIC; Ehlers-Danlos syndrome type VII, autosomal recessive
Parent terms: is a autosomal recessive disease; is a Ehlers-Danlos Syndrome Type 7
